# MP_SHORT_COCHLEAR_HAIR_CELL_STEREOCILIA

Organism: Mus musculus
Source: MSigDB 2026.2.Mm, Mammalian Phenotype Ontology

reduced length of the nonmotile, actin-filled specialized microvilli (stereocilia) which are normally arrayed on cochlear inner and outer hair cells

Members (17):
- Myo15a (myosin XVA)
- Espn (espin)
- Actb (actin, beta)
- Myo7a (myosin VIIA)
- Gpsm2 (G-protein signalling modulator 2 (AGS3-like, C. elegans))
- Eps8l2 (EPS8-like 2)
- Grxcr1 (glutaredoxin, cysteine rich 1)
- Fscn2 (fascin actin-bundling protein 2)
- Eps8 (EGFR pathway substrate 8)
- Ptprq (protein tyrosine phosphatase receptor type Q)
- Elmod3 (ELMO/CED-12 domain containing 3)
- Pcdh15 (protocadherin 15)
- Whrn (whirlin)
- Pls1 (plastin 1 (I-isoform))
- Prickle1 (prickle planar cell polarity protein 1)
- Rdx (radixin)
- Gfi1 (growth factor independent 1 transcription repressor)

Exact source: MP:0004524
